# DUSP22

Organism: Homo sapiens
Source: miEAA, miRTarBase mature

microRNAs (11):
hsa-miR-6856-3p, hsa-miR-139-5p, hsa-miR-4691-3p, hsa-miR-449b-3p, hsa-miR-335-5p, hsa-miR-26b-5p, hsa-miR-4497, hsa-miR-1180-3p, hsa-miR-4664-3p, hsa-miR-3127-3p, hsa-miR-6756-3p
